intestinal morphology variant WBPhenotype:0000710
Caenorhabditis elegans, WormEnrichr library Phenotypes WormBase 2018

Set type: genes associated with a phenotype

Genes (37):
21ur-15445, arx-2, atf-6, bec-1, bir-1, cgt-3, elt-2, eps-8, fah-1, gcs-1, gob-1, hut-1, ifc-2, let-363, M117.3, mac-1, mdt-15, nob-1, odd-1, odd-2, par-5, pbo-1, piga-1, polg-1, rab-10,
ref-1, rnt-1, rsp-1, rsp-6, tat-1, ten-1, tra-1, vha-8, vps-45, wts-1, wve-1, xbp-1
